# NCIH23

Organism: Homo sapiens
Source: Harmonizome dataset Achilles Cell Line Gene Essentiality Profiles
Set type: cell line
Association: gene-cell line associations by sensitivity of cell line to gene knockdown
Measurement: relative cell proliferation

Increased fitness (163):
ERVW-1, YWHAZ, CEACAM1, KRT8, VPS26A, LPA, MECP2, DEGS2, CITED4, TOX2, BCAR3, MTHFD2, CST4, EML2, MS4A7, C5AR1, MMP15, GAD2, PFKFB3, KRT7, PCYOX1, ORM2, MATR3, FAM120A, REG1B,
PRODH, ZNF92, DMRT1, SERTAD3, CST2, KLK12, POU2AF1, NME7, NCOA3, SLC25A33, BBOX1, MAD1L1, POU1F1, HPS6, PCSK4, KCNN1, OR2H1, PSKH2, UBQLN1, SRSF8, ARHGAP26, ST6GALNAC4, GPR15, CST11, MST1R,
PLXNB1, MXD4, KRT75, GNA14, GCLM, TUBB4A, JMJD6, SEMA5A, SGPP1, ADK, OR51V1, MTMR14, ZNF696, B3GNT5, PRG2, NPM1, SCN1B, GBA2, TESMIN, ZNF681, LBR, DUSP22, ADCY2, MAPK1, CTSC,
ERCC6, HK2, GH1, DHH, CDH5, ABCC5, ADARB2, ATP11A, AFF1, TEX30, IVD, YWHAB, UGT1A4, GBX1, ZNF555, RBP2, LEPROT, RCSD1, FURIN, AXIN2, SEMA6D, ACACB, PPFIBP1, RNF217, GDPD2,
THPO, TBC1D2B, STIL, PIK3CA, ATCAY, DTX3L, RIOK1, CACNA2D2, TEAD1, RIPK1, GGTLC1, KCNH7, MFNG, CLCN1, NOD2, NLRP12, SREBF2, PCDHGB3, POLG2, PLCD3, ALDH7A1, NUMBL, GPR143, EMP2, EXOSC1,
SSTR2, UVRAG, ZNF124, JAG2, DNAI7, IDH1, ACSS1, FGD1, ZNF800, EFCAB11, UGT1A5, KRT6C, OR10A2, INSRR, RAD9A, MAP3K21, HLA-E, PTPN1, CLSTN2, SLC5A9, RHPN1, TMEM234, POLB, UBE2D1, AADAC,
COX6B2, ZBTB24, TMPRSS5, FXR2, CPAP, AGTRAP, RPTOR, INTS6, RHPN2, MYH9, LILRB1, RNF13, ZNF729

Decreased fitness (217):
POLR2H, TRA2A, NOXA1, FCGR2C, CUL5, FCGR2A, MTMR1, SOD1, RRM1, NR3C1, TNPO2, CHERP, MITF, INTS4P1, CIAO1, LZIC, NUP214, NAT10, DNAJA3, EIF2B5, ARID4A, PPID, GPBAR1, NPEPPS, ENTPD5,
INTS4P2, SRBD1, FBXL19, ARIH1, RFC4, WFDC5, TONSL, ARG1, TUBB8, PRPF31, ADRA1B, LEO1, ZNF362, ACAD9, PPP1R9A, NUCLEOLIN, SLC26A3, CCNK, RPS6, INTS4, AP2M1, PTPRF, EIF2B2, TAF10, RAN,
CDC40, CXCR6, SSTR1, ISCU, WWP2, SLC30A9, PRDX1, ASF1B, NCBP2, BTF3P11, PLRG1, NR1H2, EFNB2, AATF, GMIP, SNRNP70, RAPH1, HSPD1, ZNF236, PCDHA11, PSTPIP2, SP3, PSMD2, PRTN3, PTPN12,
RTF1, TOP2A, ZNF619, B3GNT2, BRCA1, KIR3DL2, MAP3K15, TRIM49, ERCC6L, NXF1, DYNC1H1, FOXA3, SDR9C7, TRIM58, CAD, NR1I2, LONP1, SREBF1, ZNF684, NLN, SGO1, NAE1, RUVBL2, POM121C, PCBP1,
MYCN, TAF13, PTP4A2, TMOD1, RAP1B, HAAO, ZNF568, SNAPC1, SKAP1, HNRNPU, BGLAP, RBP5, PSMD14, TRIM45, RANBP2, SYNCRIP, CABP1, GRM5, PEX11B, SSX6P, PNPT1, FAU, SNRPD1, NUTF2, UBR1,
DNM2, RNF40, U2AF2, PTPA, ADGRG6, RBM22, RPL7, NUP54, PRPF19, RPGRIP1, HNRNPL, GNA13, SON, CAMK4, ELP1, XAB2, ERP29, HSP90B1, HSF1, WFIKKN2, AKAP8, SNRPE, SLC25A3, HSPA14, HSPA9,
NUMA1, PRF1, ATP5MF-PTCD1, B3GAT3, BCKDHA, ZNF576, VILL, GRSF1, KIF5B, NDUFAB1, ATP5PD, CPB1, SPINK6, DDX6, DHX30, DDX18, UBE2D3, PAX4, ANP32B, EIF3H, SNRPA1, ANAPC5, PTPRM, HNRNPC, SLC5A3,
UBE2I, ATP5F1A, ZNF423, SUPT5H, MED26, HARS1, ELOC, NELL1, SIM2, UBE2H, KCNJ2, IDH3B, RRM2, NAA15, NDUFV1, ATP5PO, DDX24, M6PR, TMED10, MCM2, NDN, AGFG1, SLC10A4, SF3B2, ZC3H13,
IGFBP1, MCM3, UBA1, ASH2L, HDAC10, OR8S1, AKR1E2, ELMO2, TMOD4, U2AF1, GBX2, SFSWAP, SYT15, HOXD13, UBE2R2, RPS6KA4, POP1
